# macropinosome

Organism: Homo sapiens
Source: Harmonizome dataset GO Cellular Component Annotations 2025
Set type: cellular component
Association: gene-cellular component associations from curated gene annotations
Measurement: association by literature curation

A membrane-bounded, uncoated intracellular vesicle formed by the process of macropinocytosis. (Gene Ontology, GO_0044354)

Genes (9):
- CLIP1 (CAP-Gly domain containing linker protein 1)
- CARMIL2 (capping protein regulator and myosin 1 linker 2)
- MMP14 (matrix metallopeptidase 14)
- APPL1 (adaptor protein, phosphotyrosine interacting with PH domain and leucine zipper 1)
- APPL2 (adaptor protein, phosphotyrosine interacting with PH domain and leucine zipper 2)
- CX3CR1 (C-X3-C motif chemokine receptor 1)
- ANKFY1 (ankyrin repeat and FYVE domain containing 1)
- CARMIL1 (capping protein regulator and myosin 1 linker 1)
- DNAJC5 (DnaJ heat shock protein family (Hsp40) member C5)

Link: http://amigo.geneontology.org/amigo/term/GO:0044354
